# abnormality of carbohydrate metabolism/homeostasis

Organism: Homo sapiens
Source: Harmonizome dataset HPO Gene-Disease Associations
Set type: phenotype
Association: gene-phenotype associations by mapping disease genes to disease phenotypes
Measurement: association by data aggregation

An abnormality of the metabolism/homeostasis of a carbohydrate. (Human Phenotype Ontology, HP_0011013)

Genes (400):
ABCA4, ABCC8, ACAD9, ACADM, ACADSB, ACADVL, ACAT2, AGA, AGL, AGPAT2, AIFM1, AIP, AIRE, AKT2, ALAS2, ALDOB, ALG1, ALG11, ALG13, ALG3, ALG6, ALMS1, APOE, AR, ARL2BP,
ARL6, ARMC5, ARSB, ATM, ATP6V0A2, ATP7A, ATP7B, AUH, BAZ1B, BBS1, BBS10, BBS12, BBS2, BBS4, BBS5, BBS7, BBS9, BCKDHA, BCKDHB, BCS1L, BEST1, BLK, BLM, BSCL2, CA4,
CA5A, CAMKMT, CAV1, CAVIN1, CDHR1, CDKN1C, CEL, CEP290, CERKL, CFAP418, CISD2, CLCN5, CLIP2, CLRN1, CNBP, CNGA1, CNGB1, COA5, COG1, COG5, COG6, COX10, COX14, COX20, COX6B1,
CP, CPT1A, CPT2, CRB1, CRH, CRX, CTC1, CTNS, CTSA, CYP21A2, DBH, DBT, DCAF17, DDOST, DGUOK, DHDDS, DIS3L2, DKC1, DLD, DOLK, DPAGT1, DPM1, DPM3, EDA, EDA2R,
EHHADH, EIF2AK3, ELN, ETFA, ETFB, ETFDH, EYS, FAH, FAM161A, FAN1, FASTKD2, FBN1, FBP1, FGFR1, FOS, FOXC2, FOXP3, FOXRED1, FSCN2, FUCA1, FUZ, FXN, G6PC1, GALE, GALK1,
GALNS, GALT, GATA6, GCDH, GCK, GH1, GHR, GJA1, GJB3, GJB4, GK, GLB1, GLI3, GLIS3, GLUD1, GNPTAB, GNS, GPC3, GPC4, GPI, GSS, GTF2I, GTF2IRD1, GUCA1B, GUSB,
GYS2, H19, HADH, HADHA, HADHB, HAMP, HBB, HESX1, HFE, HGSNAT, HJV, HLA-DQB1, HLA-DRB1, HMGA1, HMGA2, HMGCL, HMGCS2, HNF1A, HNF1B, HNF4A, HRAS, HSD11B1, HSD17B10, HYAL1, IDH3B,
IDS, IDUA, IER3IP1, IFT172, IFT27, IMPDH1, IMPG2, INS, INSR, KCNJ11, KCNQ1OT1, KCTD1, KDM6A, KIZ, KLF11, KLHL7, LDHA, LEMD3, LHX1, LHX4, LIG4, LIMK1, LIPE, LMNA, LMNB2,
LRAT, LRPPRC, LZTFL1, MAK, MANBA, MC2R, MCCC1, MCCC2, MCOLN1, MEN1, MERTK, MGAT2, MKKS, MKS1, MLYCD, MPC1, MPI, MPV17, MRAP, MT-CO1, MT-CO2, MT-CO3, MT-ND1, MT-ND4, MT-ND5,
MT-ND6, MT-TE, MT-TF, MT-TH, MT-TK, MT-TL1, MT-TQ, MT-TS1, MT-TS2, MT-TW, MTO1, NAGA, NAGLU, NDN, NDP, NDUFA1, NDUFA11, NDUFAF1, NDUFAF2, NDUFAF3, NDUFAF4, NDUFAF5, NDUFB3, NDUFB9, NDUFS1,
NDUFS2, NDUFS3, NDUFS4, NDUFS6, NDUFV1, NDUFV2, NEK2, NEU1, NEUROD1, NFIX, NHP2, NKX2-5, NNT, NOP10, NOTCH3, NR2E3, NR3C1, NRL, NSD1, NUBPL, OCRL, OFD1, OTC, OTX2, PAPSS2,
PAX4, PC, PCARE, PCCA, PCCB, PCK1, PCK2, PCNT, PCSK1, PDE11A, PDE4D, PDE6A, PDE6B, PDE6G, PDE8B, PDHX, PDX1, PET100, PGM1, PHKA2, PIK3R1, PLCD1, PLIN1, PMM2, PNPLA2,
PNPO, POC1A, POLD1, POLG2, POMC, PPARG, PPM1B, PPP1R3A, PRCD, PREPL, PRKACA, PRKAG2, PRKAR1A, PROKR2, PROM1, PROP1, PRPF3, PRPF31, PRPF4, PRPF6, PRPF8, PRPH2, PRSS1, PSTPIP1, PTEN,
PTF1A, PYGL, RBP3, RDH12, RFC2, RFT1, RFX6, RGR, RHO, RLBP1, RMRP, ROM1, RP1, RP2, RP9, RPE65, RPGR, RTEL1, SAG, SARS2, SBDS, SEMA4A, SERAC1, SGSH, SHH,
SKIC3, SLC16A1, SLC16A12, SLC16A2, SLC19A2, SLC22A5, SLC25A20, SLC29A3, SLC2A2, SLC34A1, SLC37A4, SLC3A1, SLC5A1, SLC5A2, SLC7A14, SNRNP200, SNRPN, SOX2, SOX3, SPATA7, SPINK1, SRD5A3, SUCLG1, SUMF1, TACO1,
TBL2, TERC, TERT, TINF2, TOPORS, TRIM32, TRMT10A, TTC8, TTPA, TUB, TULP1, TWNK, UBR1, UQCRB, UQCRC2, USB1, USH2A, VANGL1, WDPCP, WFS1, WRAP53, WRN, ZFP57, ZMPSTE24, ZNF513

Link: http://compbio.charite.de/hpoweb/showterm?id=HP:0011013
